Organism: Nakaseomyces glabratus CBS 138
Source: Gene Ontology annotations
Aspect: cellular component
Evidence codes: IEA electronic annotation

Genes annotated directly (1):
- CAGL0J08888g: located in, IEA

GO term: outer plaque of mitotic spindle pole body
One of three laminate structures that form the mitotic spindle pole body; the outer plaque is in the cytoplasm.
Identifier: GO:0061499
Parent terms: is a outer plaque of spindle pole body; part of mitotic spindle pole body
